Compound: didanosine
Species: Homo sapiens
Database: DSigDB
Evidence: approved drug, ChEMBL activity

Targets (6):
- CYP2D6 (cytochrome P450 family 2 subfamily D member 6 (gene/pseudogene))
- CYP2C9 (cytochrome P450 family 2 subfamily C member 9)
- CYP1A2 (cytochrome P450 family 1 subfamily A member 2)
- CYP2C19 (cytochrome P450 family 2 subfamily C member 19)
- AR (androgen receptor): Potency 31622.8 nM
- CYP3A4 (cytochrome P450 family 3 subfamily A member 4)
